Organism: Homo sapiens
Source: ChEA3 tissue library, brain
Content: genes co-expressed with the factor in samples of this tissue

Co-expressed genes (300):
STX8P1 CENPF CLN5 RP4-687K1.2 ZNF626 GALR1 MMS22L LDHAL6CP RBM17P3 SLFN12L DAAM1 INTS6 RP11-507D14.4 PTGIR RTKN2 STRN3 RP11-3K24.1 PPP6R3 ANP32E RP11-568K15.1 NXNL2 DOCK11 PAN3 RANBP17 EIF4E
ALPK1 IFT88 KIF14 BUB1 HTN1 KIF20B IKZF3 CTD-2554C21.2 CYSLTR1 TCF23 LRRC37A14P C4orf36 REXO1L1P NPHP3 KCNE4 ASPM KCNK6 MARCKSL1P2 SLC5A1 RP13-395E19.4 PCBD2 PHIP TECRL AC002429.5 CCDC122
PTBP2 ENTPD1 RP11-749H20.3 DDX10P1 LINC02898 AP002962.1 THUMPD1 TNFRSF9 OCLN NOSTRIN ADH4 RP11-484L7.2 CASP14 TLK1 PCMTD1 OR13C1P AEBP2 RP11-801G16.2 PPIP5K2 TRA2A RP11-307A17.2 MRPL42 CEP192 ORC4 RP11-153M7.3
DELEC1 ARHGAP15 OR1J1 VNN3P ZC3H11D PCDHA4 RP5-1000K24.2 KLRD1 CPN2 ZNF430 CCDC169 EYS NIBAN3 SOX4 NHSL1 CA5B PARP15 AF131215.1 ARID2 OLA1P3 MED17 DYNAP ZNF785 F2RL3 TMEM33
CFAP69 DPH6 LRRIQ1 ANKRD10 ZNF562 TOB1 TOGARAM2 NUGGC UBE2Q2P2 THOC2 SLC22A25 G2E3 GGT6 ZNF286A AMD1P4 RP11-646I6.3 TIGD1 SRSF3 GABPB2 CYSLTR2 ACSM2A CCDC18 TBC1D32 PTEN SH2D3A
NEIL3 ARID4A CRX ETNK1 MCOLN3 PDK1 KCNA7 ADGRD2 NANOG SYNE2 ACSM2B SHISAL2A ZBTB10 SOX11 SPATA6L GADL1 ASB3 KIR3DX1 CCDC14 BAZ2B XRCC4 TRAPPC3L SCART1 PTGR3 TCAF2
CABP4 RIN2 CASP10 PBK PROX2 SLC30A2 CYP4A22 ALG10B PDE6A ARHGAP11B RP11-686D22.6 RP11-382J24.2 CCAR1 ZNF665 SLC35A3 TMEM212 CASP2 GRM6 SIGLEC10 CTCFL MDM4 SPN ZNF471 KCNMB1 SHOC1
CTC-421K24.1 TFAP2C CHD9 PLIN5 RBPJ VN1R81P ZBTB20 LRRC10 CENPE TMEM236 RP4-635E18.9 MTPAP NCMAP HBP1 BROX FAM117B CCDC73 TPTE2P2 ZNF829 FCRL5 OR7D2 EPPIN RP1-76C18.1 POTEC EFCAB3
TMEM154 NMNAT1 SMC2 CEP44 TEX35 RAD52 FANCM SLC7A9 ASCC1 MTCYBP14 TPH2 CAPZA1 FOXG1 PKD1L2 NUSAP1 GTF2IP7 FOXP1 NPAP1 MIS18BP1 LCLAT1 SRSF6 TMEM68 C6orf62 SLF1 HTRA4
CTB-51E13.1 HCAR1 CATSPERB MGAT4C EFCAB5 LLNLF-191C12.1 MYLK3 TMEM182 ZPBP2 SLC14A2 WDPCP CCDC150 DCLRE1C PTPN7 KLRK1 RP11-539G18.1 IGDCC4 IYD CAPS2 ASB4 IL12RB1 GBP4 ZNF557 ATP10B PINLYP
FYB2 OPHN1 PRDM14 ZBTB8B TCF4 CTD-2301A4.3 RPS15AP16 TPTEP1 PDE6C NBPF9 GAS2L3 ZNF333 LBR KYNU LDHC ASTN2 RP11-286N22.8 ADGRF1 RP11-203I2.2 ZNF383 RP1-296G17.3 TMEM78 GCSAML CRACR2A FBXO48
KAT6B SEPTIN14 PTCD3 ZNF969P RP11-268I9.1 B3GAT2 WTAP UGT1A1 CTC-281F24.3 TOP2A ZNF260 CTD-2369P2.10 PGBD4 TRIM72 SREK1 HELB DMGDH RPS6KA5 CCDC38 BCL11A BAG4 XAF1 SLC34A2 HTN3 OR4A14P

Transcription factor: ZNF566 (zinc finger protein 566)
